Organism: Candida dubliniensis CD36
Source: Gene Ontology annotations
Aspect: biological process
Evidence codes: IMP mutant phenotype

Genes annotated directly (1):
- CNA1: acts upstream of or within, IMP PMID:21531874

GO term: positive regulation of single-species biofilm formation on inanimate substrate
Any process that activates or increases the frequency, rate or extent of single-species biofilm formation on inanimate substrate.
Identifier: GO:1900233
Synonyms: up regulation of single-species biofilm formation on inanimate substrate; up-regulation of single-species biofilm formation on inanimate substrate; upregulation of single-species biofilm formation on inanimate substrate
Parent terms: is a positive regulation of single-species biofilm formation; is a regulation of single-species biofilm formation on inanimate substrate
Regulates: positively regulates single-species biofilm formation on inanimate substrate
